Organism: Rattus norvegicus
Source: Alliance of Genome Resources disease annotations
Evidence codes: IEA electronic annotation

Associated genes (3):
- Il6 (interleukin 6): marker via orthology, IEA based on IL6 (Hsa)
- Muc5ac (mucin 5AC, oligomeric mucus/gel-forming): marker via orthology, IEA based on MUC5AC (Hsa)
- Tnf (tumor necrosis factor): marker via orthology, IEA based on TNF (Hsa)

Disease: corneal ulcer
Loss of epithelial tissue from the surface of the cornea due to progressive erosion and necrosis of the tissue; usually caused by bacterial, fungal, or viral infection.
Identifier: DOID:8463
Synonyms: Ulcerative Keratitides; Ulcerative Keratitis
Parent terms: is a keratitis; is a Ulcer; is a Eye Infections
